Compound: Epigallocatechin
Species: Homo sapiens
Database: DSigDB
Evidence: PubChem bioassay activity

Targets (1):
- UBE2N (ubiquitin conjugating enzyme E2 N)
